Organism: Bos taurus
Source: Gene Ontology annotations
Aspect: biological process
Evidence codes: IEA electronic annotation; ISS sequence or structural similarity

Genes annotated directly (5):
- PPP1CA (protein phosphatase 1 catalytic subunit alpha): involved in, ISS; IEA
- RPRD1A (regulation of nuclear pre-mRNA domain containing 1A): involved in, ISS; IEA
- RPRD1B (regulation of nuclear pre-mRNA domain containing 1B): involved in, IEA
- SUB1 (SUB1 regulator of transcription): involved in, IEA
- TOX4 (TOX high mobility group box family member 4): involved in, IEA; ISS

GO term: RNA polymerase II promoter clearance
A process that mediates the transition from the initiation to the elongation phases of transcription by RNA polymerase II, generally including a conformational change from the initiation conformation to the elongation conformation. Promoter clearance often involves breaking contact with transcription factors involved only in the initiation phase and making contacts with elongation specific factors.
Identifier: GO:0001111
Synonyms: promoter clearance from RNA polymerase II promoter; promoter escape from RNA polymerase II promoter; promoter-paused RNA polymerase II release
Parent terms: is a promoter clearance during DNA-templated transcription; part of transcription by RNA polymerase II
